Driver genes in COADREAD
Homo sapiens, IntOGen compendium of mutational cancer drivers

Parent terms: is a Cancer driver genes, all tumour types

Drivers (82):
- TBX3 (T-box transcription factor 3): activating, (2% of 528 samples, HARTWIG_WGS_COADREAD_2023); (2% of 536 samples, TCGA_WXS_COADREAD)
- SMAD3 (SMAD family member 3): loss of function, (2% of 528 samples, HARTWIG_WGS_COADREAD_2023); (4% of 52 samples, PCAWG_WGS_COLORECT_ADENOCA); 1 more
- TGFBR2 (transforming growth factor beta receptor 2): activating, (4% of 52 samples, PCAWG_WGS_COLORECT_ADENOCA)
- EGFR (epidermal growth factor receptor): activating, (2% of 528 samples, HARTWIG_WGS_COADREAD_2023)
- DICER1 (dicer 1, ribonuclease III): loss of function, (2% of 99 samples, ICGC_WXS_COADREAD_COCA_CN_VARSCAN_2019)
- SIRPA (signal regulatory protein alpha): activating, (11% of 99 samples, ICGC_WXS_COADREAD_COCA_CN_VARSCAN_2019)
- TAF1L (TATA-box binding protein associated factor 1 like): loss of function, (5% of 528 samples, HARTWIG_WGS_COADREAD_2023)
- LRP1B (LDL receptor related protein 1B): loss of function, (8% of 50 samples, ICGC_WXS_COADREAD_COCA_CN_CASPOINT_2019); (13% of 536 samples, TCGA_WXS_COADREAD)
- TP53 (tumor protein p53): loss of function, (28% of 50 samples, ICGC_WXS_COADREAD_COCA_CN_CASPOINT_2019); (41% of 99 samples, ICGC_WXS_COADREAD_COCA_CN_VARSCAN_2019); 4 more
- ING1 (inhibitor of growth family member 1): loss of function, (1% of 536 samples, TCGA_WXS_COADREAD)
- CTNNA1 (catenin alpha 1): activating, (4% of 50 samples, ICGC_WXS_COADREAD_COCA_CN_CASPOINT_2019)
- RRN3 (RNA polymerase I transcription factor RRN3): activating, (5% of 99 samples, ICGC_WXS_COADREAD_COCA_CN_VARSCAN_2019)
- FAT3 (FAT atypical cadherin 3): activating, (10% of 50 samples, ICGC_WXS_COADREAD_COCA_CN_CASPOINT_2019)
- USP6 (ubiquitin specific peptidase 6): activating, (9% of 99 samples, ICGC_WXS_COADREAD_COCA_CN_VARSCAN_2019)
- PARP4 (poly(ADP-ribose) polymerase family member 4): activating, (7% of 99 samples, ICGC_WXS_COADREAD_COCA_CN_VARSCAN_2019)
- DUSP16 (dual specificity phosphatase 16): loss of function, (1% of 528 samples, HARTWIG_WGS_COADREAD_2023); (1% of 536 samples, TCGA_WXS_COADREAD)
- ATM (ATM serine/threonine kinase): loss of function, (6% of 528 samples, HARTWIG_WGS_COADREAD_2023); (10% of 52 samples, PCAWG_WGS_COLORECT_ADENOCA); 1 more
- BRAF (B-Raf proto-oncogene, serine/threonine kinase): activating, (8% of 99 samples, ICGC_WXS_COADREAD_COCA_CN_VARSCAN_2019); (7% of 29 samples, ICGC_WXS_COADREAD_COCA_CN_TORRENT_2019); 2 more
- AMER1 (APC membrane recruitment protein 1): loss of function, (6% of 50 samples, ICGC_WXS_COADREAD_COCA_CN_CASPOINT_2019); (7% of 29 samples, ICGC_WXS_COADREAD_COCA_CN_TORRENT_2019); 3 more
- TGIF1 (TGFB induced factor homeobox 1): loss of function, (2% of 536 samples, TCGA_WXS_COADREAD)
- NBEA (neurobeachin): loss of function, (5% of 99 samples, ICGC_WXS_COADREAD_COCA_CN_VARSCAN_2019)
- RNF43 (ring finger protein 43): loss of function, (3% of 528 samples, HARTWIG_WGS_COADREAD_2023); (2% of 536 samples, TCGA_WXS_COADREAD)
- MAP3K1 (mitogen-activated protein kinase kinase kinase 1): loss of function, (1% of 536 samples, TCGA_WXS_COADREAD)
- ACVR2A (activin A receptor type 2A): loss of function, (4% of 99 samples, ICGC_WXS_COADREAD_COCA_CN_VARSCAN_2019); (2% of 528 samples, HARTWIG_WGS_COADREAD_2023); 1 more
- ELF3 (E74 like ETS transcription factor 3): loss of function, (1% of 536 samples, TCGA_WXS_COADREAD)
- NRAS (NRAS proto-oncogene, GTPase): activating, (6% of 528 samples, HARTWIG_WGS_COADREAD_2023); (6% of 52 samples, PCAWG_WGS_COLORECT_ADENOCA); 1 more
- DCC (DCC netrin 1 receptor): activating, (7% of 29 samples, ICGC_WXS_COADREAD_COCA_CN_TORRENT_2019)
- CYLD (CYLD lysine 63 deubiquitinase): activating, (6% of 528 samples, HARTWIG_WGS_COADREAD_2023)
- PTPN11 (protein tyrosine phosphatase non-receptor type 11): activating, (1% of 536 samples, TCGA_WXS_COADREAD)
- TCF7L2 (transcription factor 7 like 2): loss of function, (9% of 528 samples, HARTWIG_WGS_COADREAD_2023); (4% of 52 samples, PCAWG_WGS_COLORECT_ADENOCA); 1 more
- ERBB3 (erb-b2 receptor tyrosine kinase 3): activating, (4% of 528 samples, HARTWIG_WGS_COADREAD_2023); (2% of 536 samples, TCGA_WXS_COADREAD)
- PIK3R1 (phosphoinositide-3-kinase regulatory subunit 1): loss of function, (2% of 528 samples, HARTWIG_WGS_COADREAD_2023); (2% of 536 samples, TCGA_WXS_COADREAD)
- SMAD2 (SMAD family member 2): loss of function, (2% of 528 samples, HARTWIG_WGS_COADREAD_2023); (3% of 536 samples, TCGA_WXS_COADREAD) | activating, (6% of 52 samples, PCAWG_WGS_COLORECT_ADENOCA)
- ERBB4 (erb-b2 receptor tyrosine kinase 4): activating, (5% of 536 samples, TCGA_WXS_COADREAD)
- ACVR1B (activin A receptor type 1B): loss of function, (2% of 536 samples, TCGA_WXS_COADREAD)
- RBM10 (RNA binding motif protein 10): loss of function, (4% of 52 samples, PCAWG_WGS_COLORECT_ADENOCA); (2% of 536 samples, TCGA_WXS_COADREAD)
- BCL9 (BCL9 transcription coactivator): activating, (3% of 528 samples, HARTWIG_WGS_COADREAD_2023) | loss of function, (3% of 536 samples, TCGA_WXS_COADREAD)
- FAT4 (FAT atypical cadherin 4): activating, (10% of 50 samples, ICGC_WXS_COADREAD_COCA_CN_CASPOINT_2019)
- CEP89 (centrosomal protein 89): activating, (2% of 99 samples, ICGC_WXS_COADREAD_COCA_CN_VARSCAN_2019)
- NCOR2 (nuclear receptor corepressor 2): loss of function, (7% of 29 samples, ICGC_WXS_COADREAD_COCA_CN_TORRENT_2019); (4% of 52 samples, PCAWG_WGS_COLORECT_ADENOCA)
- BIRC6 (baculoviral IAP repeat containing 6): loss of function, (6% of 50 samples, ICGC_WXS_COADREAD_COCA_CN_CASPOINT_2019)
- BCORL1 (BCL6 corepressor like 1): loss of function, (4% of 52 samples, PCAWG_WGS_COLORECT_ADENOCA)
- ROBO2 (roundabout guidance receptor 2): activating, (10% of 50 samples, ICGC_WXS_COADREAD_COCA_CN_CASPOINT_2019); (14% of 29 samples, ICGC_WXS_COADREAD_COCA_CN_TORRENT_2019); 1 more | loss of function, (7% of 99 samples, ICGC_WXS_COADREAD_COCA_CN_VARSCAN_2019)
- PRKD1 (protein kinase D1): activating, (3% of 528 samples, HARTWIG_WGS_COADREAD_2023)
- ANK1 (ankyrin 1): activating, (3% of 528 samples, HARTWIG_WGS_COADREAD_2023)
- PIK3CA (phosphatidylinositol-4,5-bisphosphate 3-kinase catalytic subunit alpha): activating, (10% of 50 samples, ICGC_WXS_COADREAD_COCA_CN_CASPOINT_2019); (9% of 99 samples, ICGC_WXS_COADREAD_COCA_CN_VARSCAN_2019); 4 more
- RNF6 (ring finger protein 6): loss of function, (1% of 536 samples, TCGA_WXS_COADREAD)
- SMARCA4 (SWI/SNF related BAF chromatin remodeling complex subunit ATPase 4): activating, (3% of 536 samples, TCGA_WXS_COADREAD)
- MTOR (mechanistic target of rapamycin kinase): activating, (4% of 528 samples, HARTWIG_WGS_COADREAD_2023); (3% of 536 samples, TCGA_WXS_COADREAD)
- EP300 (EP300 lysine acetyltransferase): loss of function, (1% of 536 samples, TCGA_WXS_COADREAD)
- SMAD4 (SMAD family member 4): loss of function, (9% of 99 samples, ICGC_WXS_COADREAD_COCA_CN_VARSCAN_2019); (16% of 528 samples, HARTWIG_WGS_COADREAD_2023); 1 more | activating, (12% of 52 samples, PCAWG_WGS_COLORECT_ADENOCA)
- AKT1 (AKT serine/threonine kinase 1): activating, (2% of 528 samples, HARTWIG_WGS_COADREAD_2023)
- SLC34A2 (solute carrier family 34 member 2): loss of function, (6% of 52 samples, PCAWG_WGS_COLORECT_ADENOCA)
- ARID1B (AT-rich interaction domain 1B): loss of function, (2% of 528 samples, HARTWIG_WGS_COADREAD_2023); (2% of 536 samples, TCGA_WXS_COADREAD)
- MYH9 (myosin heavy chain 9): loss of function, (2% of 536 samples, TCGA_WXS_COADREAD)
- NIN (ninein): activating, (2% of 536 samples, TCGA_WXS_COADREAD)
- PPP2R1A (protein phosphatase 2 scaffold subunit Aalpha): activating, (4% of 50 samples, ICGC_WXS_COADREAD_COCA_CN_CASPOINT_2019)
- MAP2K4 (mitogen-activated protein kinase kinase 4): loss of function, (2% of 528 samples, HARTWIG_WGS_COADREAD_2023); (2% of 536 samples, TCGA_WXS_COADREAD) | activating, (4% of 52 samples, PCAWG_WGS_COLORECT_ADENOCA)
- NF1 (neurofibromin 1): loss of function, (2% of 528 samples, HARTWIG_WGS_COADREAD_2023)
- HRAS (HRas proto-oncogene, GTPase): activating, (1% of 528 samples, HARTWIG_WGS_COADREAD_2023)
- PTEN (phosphatase and tensin homolog): activating, (7% of 29 samples, ICGC_WXS_COADREAD_COCA_CN_TORRENT_2019) | loss of function, (3% of 528 samples, HARTWIG_WGS_COADREAD_2023); (2% of 536 samples, TCGA_WXS_COADREAD)
- CDKN2A (cyclin dependent kinase inhibitor 2A): loss of function, (1% of 528 samples, HARTWIG_WGS_COADREAD_2023)
- PBRM1 (polybromo 1): loss of function, (1% of 536 samples, TCGA_WXS_COADREAD)
- GNAS (GNAS complex locus): activating, (1% of 536 samples, TCGA_WXS_COADREAD)
- EPHA7 (EPH receptor A7): loss of function, (3% of 528 samples, HARTWIG_WGS_COADREAD_2023)
- GRIN2A (glutamate ionotropic receptor NMDA type subunit 2A): activating, (6% of 50 samples, ICGC_WXS_COADREAD_COCA_CN_CASPOINT_2019); (8% of 528 samples, HARTWIG_WGS_COADREAD_2023)
- KRAS (KRas proto-oncogene, GTPase): activating, (30% of 50 samples, ICGC_WXS_COADREAD_COCA_CN_CASPOINT_2019); (35% of 20 samples, ICGC_WGS_COADREAD_COCA_CN_VARSCAN_2019); 5 more
- PCBP1 (poly(rC) binding protein 1): activating, (3% of 528 samples, HARTWIG_WGS_COADREAD_2023); (6% of 52 samples, PCAWG_WGS_COLORECT_ADENOCA); 1 more
- FBXW7 (F-box and WD repeat domain containing 7): loss of function, (12% of 50 samples, ICGC_WXS_COADREAD_COCA_CN_CASPOINT_2019); (10% of 528 samples, HARTWIG_WGS_COADREAD_2023); 2 more | activating, (9% of 99 samples, ICGC_WXS_COADREAD_COCA_CN_VARSCAN_2019)
- AFDN (afadin, adherens junction formation factor): activating, (1% of 528 samples, HARTWIG_WGS_COADREAD_2023)
- ARID1A (AT-rich interaction domain 1A): loss of function, (3% of 99 samples, ICGC_WXS_COADREAD_COCA_CN_VARSCAN_2019); (7% of 528 samples, HARTWIG_WGS_COADREAD_2023); 2 more
- BCOR (BCL6 corepressor): loss of function, (2% of 536 samples, TCGA_WXS_COADREAD)
- SOX9 (SRY-box transcription factor 9): loss of function, (6% of 50 samples, ICGC_WXS_COADREAD_COCA_CN_CASPOINT_2019); (6% of 528 samples, HARTWIG_WGS_COADREAD_2023); 2 more
- BCL9L (BCL9 like): loss of function, (4% of 99 samples, ICGC_WXS_COADREAD_COCA_CN_VARSCAN_2019); (4% of 528 samples, HARTWIG_WGS_COADREAD_2023); 1 more
- CARD11 (caspase recruitment domain family member 11): activating, (7% of 29 samples, ICGC_WXS_COADREAD_COCA_CN_TORRENT_2019)
- APC (APC regulator of Wnt signaling pathway): loss of function, (36% of 50 samples, ICGC_WXS_COADREAD_COCA_CN_CASPOINT_2019); (45% of 20 samples, ICGC_WGS_COADREAD_COCA_CN_VARSCAN_2019); 5 more
- CSMD3 (CUB and Sushi multiple domains 3): loss of function, (10% of 50 samples, ICGC_WXS_COADREAD_COCA_CN_CASPOINT_2019)
- TSC1 (TSC complex subunit 1): loss of function, (1% of 528 samples, HARTWIG_WGS_COADREAD_2023)
- KMT2C (lysine methyltransferase 2C): ambiguous mode, (21% of 99 samples, ICGC_WXS_COADREAD_COCA_CN_VARSCAN_2019) | loss of function, (10% of 29 samples, ICGC_WXS_COADREAD_COCA_CN_TORRENT_2019); (5% of 536 samples, TCGA_WXS_COADREAD)
- RSPO2 (R-spondin 2): activating, (4% of 50 samples, ICGC_WXS_COADREAD_COCA_CN_CASPOINT_2019)
- CTNNB1 (catenin beta 1): activating, (3% of 528 samples, HARTWIG_WGS_COADREAD_2023); (6% of 52 samples, PCAWG_WGS_COLORECT_ADENOCA); 1 more
- ERBB2 (erb-b2 receptor tyrosine kinase 2): activating, (4% of 528 samples, HARTWIG_WGS_COADREAD_2023); (2% of 536 samples, TCGA_WXS_COADREAD)
